Organism: Mus musculus
Source: miEAA, TransmiR Transcription factors precursor

microRNAs (37):
- mmu-let-7b
- mmu-let-7c-2
- mmu-mir-101c
- mmu-mir-1191b
- mmu-mir-139
- mmu-mir-148b
- mmu-mir-1930
- mmu-mir-1936
- mmu-mir-2139
- mmu-mir-3076
- mmu-mir-3101
- mmu-mir-331
- mmu-mir-345
- mmu-mir-5113
- mmu-mir-6236
- mmu-mir-6374
- mmu-mir-6540
- mmu-mir-6546
- mmu-mir-664
- mmu-mir-6910
- mmu-mir-6926
- mmu-mir-6935
- mmu-mir-6943
- mmu-mir-6982
- mmu-mir-6991
- mmu-mir-6993
- mmu-mir-7005
- mmu-mir-7032
- mmu-mir-7074
- mmu-mir-7087
- mmu-mir-7118
- mmu-mir-7214
- mmu-mir-7219
- mmu-mir-7220
- mmu-mir-7243
- mmu-mir-7662
- mmu-mir-7664

microRNA set: Nfic
